Detached Sperm Flagellum MP:0008893
Mus musculus, Enrichr library MGI Mammalian Phenotype Level 4 2024

Set type: genes associated with a phenotype
Resource: http://www.informatics.jax.org/

Genes (16):
- Arl2bp (ADP-ribosylation factor-like 2 binding protein)
- Best1 (bestrophin 1)
- Cfap65 (cilia and flagella associated protein 65)
- Egr4 (early growth response 4)
- Esr1 (estrogen receptor 1 (alpha))
- Golga3 (golgin A3)
- Hook1 (hook microtubule tethering protein 1)
- Nme5 (NME/NM23 family member 5)
- Oaz3 (ornithine decarboxylase antizyme 3)
- Odf1 (outer dense fiber of sperm tails 1)
- Prss21 (serine protease 21)
- Spata6 (spermatogenesis associated 6)
- Spatc1l (spermatogenesis and centriole associated 1 like)
- Ttc21a (tetratricopeptide repeat domain 21A)
- Ttll1 (tubulin tyrosine ligase-like 1)
- Ttll9 (tubulin tyrosine ligase-like family, member 9)
